basolateral part of cell
Drosophila melanogaster, Gene Ontology annotations

The region of a cell situated by the cell sides which interface adjacent cells and near the base. Often used in reference to animal polarized epithelial cells.

Identifier: GO:1990794
Parent terms: is a cellular anatomical structure; part of basal part of cell; part of lateral part of cell
Aspect: cellular component
Evidence codes: IDA direct assay

Genes annotated directly (2):
- AMPKalpha (AMP-activated protein kinase alpha subunit): located in, IDA PMID:29084199
- scrib (scribble): located in, IDA PMID:25719210
